# Abnormal Epidermis Stratum Spinosum Morphology MP:0001236

Organism: Mus musculus
Source: Enrichr library MGI Mammalian Phenotype Level 4 2024
Set type: genes associated with a phenotype
Resource: http://www.informatics.jax.org/

Genes (16):
- Brca2 (breast cancer 2, early onset)
- Slc27a4 (solute carrier family 27 (fatty acid transporter), member 4)
- Krt10 (keratin 10)
- Aldh3a2 (aldehyde dehydrogenase family 3, subfamily A2)
- B4galt1 (UDP-Gal:betaGlcNAc beta 1,4- galactosyltransferase, polypeptide 1)
- Sfn (stratifin)
- Gba1 (glucosylceramidase beta 1)
- Krt9 (keratin 9)
- Dkc1 (dyskeratosis congenita 1, dyskerin)
- Dsg3 (desmoglein 3)
- Jup (junction plakoglobin)
- Irf6 (interferon regulatory factor 6)
- Dsc1 (desmocollin 1)
- Itgb4 (integrin beta 4)
- Chuk (conserved helix-loop-helix ubiquitous kinase)
- TP63
